Organism: Mus musculus
Source: Gene Ontology annotations
Aspect: biological process
Evidence codes: IBA biological aspect of ancestor; IDA direct assay; IEA electronic annotation; IMP mutant phenotype; ISO sequence orthology; ISS sequence or structural similarity; NAS non-traceable author statement

Genes annotated directly (27):
- Adora3 (adenosine A3 receptor): involved in, ISO
- Cacna1b (calcium channel, voltage-dependent, N type, alpha 1B subunit): acts upstream of or within, IMP PMID:11296258
- Cav3 (caveolin 3): involved in, IEA; ISO
- Dmpk (dystrophia myotonica-protein kinase): involved in, IDA PMID:15598648; IBA; IEA; ISO
- Foxn4 (forkhead box N4): involved in, ISS
- Gja1 (gap junction protein, alpha 1): acts upstream of or within, IMP PMID:11179202; IMP (regulates heart contraction) PMID:11397787
- Glp1r (glucagon-like peptide 1 receptor): involved in, IMP PMID:12746281
- Gnao1 (guanine nucleotide binding protein, alpha O): acts upstream of or within, IMP PMID:9050846
- Hbegf (heparin-binding EGF-like growth factor): acts upstream of or within, IMP PMID:12621152
- Hcn4 (hyperpolarization-activated, cyclic nucleotide-gated K+ 4): acts upstream of or within, IMP PMID:14657344
- Hopx (HOP homeobox): acts upstream of or within, IMP (regulates heart contraction) PMID:15790958
- Hrc (histidine rich calcium binding protein): acts upstream of or within, IDA PMID:16600288
- Kcnd2 (potassium voltage-gated channel, Shal-related family, member 2): involved in, NAS PMID:11747815
- Kcnd3 (potassium voltage-gated channel, Shal-related family, member 3): involved in, NAS PMID:21349352
- Kcne5 (potassium voltage-gated channel subfamily E regulatory subunit 5): involved in, IEA; ISO
- Kcnip1 (Kv channel-interacting protein 1): involved in, NAS PMID:21349352
- Kcnip2 (Kv channel-interacting protein 2): involved in, NAS PMID:11747815
- Mybpc3 (myosin binding protein C, cardiac): acts upstream of or within, IMP PMID:14500336; IMP PMID:15059932; IMP PMID:15472117
- Myh6 (myosin, heavy polypeptide 6, cardiac muscle, alpha): acts upstream of or within, IMP (regulates heart contraction) PMID:10066683; IMP (regulates heart contraction) PMID:10074482; IMP PMID:10231857; IMP (regulates heart contraction) PMID:8614836; 3 more
- Pln (phospholamban): acts upstream of or within, IMP (regulates heart contraction) PMID:8831698 | involved in, IEA; ISO
- Sp4 (trans-acting transcription factor 4): acts upstream of or within, IMP (regulates heart contraction) PMID:11007485
- Tbx2 (T-box 2): involved in, ISS
- Th (tyrosine hydroxylase): acts upstream of or within, IMP PMID:7592982; IMP PMID:7715703
- Thra (thyroid hormone receptor alpha): acts upstream of or within, IMP (regulates heart contraction) PMID:15240882; IMP PMID:9430637 | involved in, IEA
- Thrb (thyroid hormone receptor beta): acts upstream of or within, IMP PMID:9832432 | involved in, IEA
- Tnnt2 (troponin T2, cardiac): acts upstream of or within, IMP PMID:11158969; IMP PMID:16326803 | involved in, ISO
- Zmpste24 (zinc metallopeptidase, STE24): acts upstream of or within, IMP PMID:27799555

Genes annotated directly: involved in, IEA (8):
S100a1, Cacna1c, Atp2a2, Adrb2, Atp1a2, Pde5a, Adrb1, Chrm2

Shown not to apply (2):
- Gnai2 (G protein subunit alpha i2): acts upstream of or within, IMP PMID:11158953
- Gnai3 (G protein subunit alpha i3): acts upstream of or within, IMP PMID:11158953

Complexes and other annotated entities (2):
- Kv4.3-KChIP1 channel complex: involved in, NAS PMID:21349352
- Kv4.2-KChIP2 channel complex: involved in, NAS PMID:11747815

Further genes annotated to more specific terms (175):
Mir448 Calm1 Irx5 Trpv1 Dsp Pde4d Rgs4 Myh7 Ryr2 Gaa Glrx3 Agrn Srebf1 Edn3 Gsto1 Sumo1 Mdm4 Adm Scn5a Ace2 Tac1 Atp1b1 Popdc1 Cacna1g Snta1
Kcna5 Tnni3 Tnni3k Stc1 Grk2 Myh7b Crhr2 Drd2 Uts2 Nos1 Ptpn1 Pmch Bin1 Rrad Nos3 Npff Cacnb2 Dsc2 Fkbp1a Smad7 Edn2 Myl3 Fkbp1b Jup Adora1
Isl1 Agtr2 Calca Hey2 Cartpt Nup155 Spx Adra1d Ednrb Kcne4 Gjd3 Kcnq1 Slc9a1 Chrm3 Kcnh2 Ada Ifng Src Nkx2-5 Adm2 Scn3b Dsg2 Calm2 Dlg1 Tmem161b
Atp2a1 Scn1b Gata4 Ffar3 Tacr3 Calm3 Nos1ap Kcnj2 Pik3r1 Adrb3 Tmem65 Scn2b Agt Prkca Avpr1a Fxyd1 Atp1a1 Ctnna3 Ccn2 Gstm7 Nppa Rbfox2 Gpd1l Cxadr Tbx5
Myl4 Atp2b4 Gja5 Edn1 Chrna7 Tmem38a Sptbn4 Pebp1 Popdc2 Csrp3 Tpm1 Bmp10 Scn4b P2rx4 Akap6 Cacna1d Gsk3a Cacna1e Kcnn2 Cacna1h Cav1 Adra1b Pde4b Smtn Zc3h12a
Gjc1 Chga Scn10a Ace Rgs2 Apln Akap9 Fgf13 Kcne2 Adra1a Slc8a1 Shox2 Atp5pf Adcy10 Abcc9 Strit1 Oxt Slc1a1 Mc3r Myl2 Ucn Mir208a Apela Trpm4 Sirt1
Hsp90aa1 Kcnj5 Kcnj8 Kcne3 Gch1 Cacna2d1 Dmd Sri Hdac4 Epas1 Slc4a3 Ednra Nmu Tmem38b Tgfb2 Tnf Casq2 Mdm2 Rangrf Pkp2 Sema3a Ehd3 Rnf207 Ank2 Kcne1

GO term: regulation of heart contraction
Any process that modulates the frequency, rate or extent of heart contraction. Heart contraction is the process in which the heart decreases in volume in a characteristic way to propel blood through the body.
Identifier: GO:0008016
Synonyms: regulation of cardiac contraction
Parent terms: is a regulation of blood circulation
Regulates: regulates heart contraction
Child terms with annotated genes: regulation of the force of heart contraction (31); regulation of heart rate (117); negative regulation of heart contraction (26); positive regulation of heart contraction (46); regulation of cardiac muscle contraction (82); cardiac conduction (56); regulation of cardiac conduction (13)
